TG(20:1(11Z)/20:4(8Z,11Z,14Z,17Z)/22:6(4Z,7Z,10Z,13Z,16Z,19Z))
Homo sapiens, Harmonizome dataset HMDB Metabolites of Enzymes

Link: http://www.hmdb.ca/metabolites/HMDB50792
Set type: metabolite
Association: protein-metabolite associations by manual literature curation
Measurement: association by literature curation

Genes (34):
APOA1 APOA4 APOA5 APOB APOC3 APOE CD36 CEL CES1 CETP CPT1A CPT1B CPT2 DGAT1 DGAT2 LIPA LIPC LIPE LIPF LIPG LPL MGLL MOGAT1 MOGAT2 MOGAT3
MTTP P4HB PLB1 PNLIP PNLIPRP1 PNLIPRP2 PNPLA3 PNPLA4 SLC27A1
